ribosome assembly (GO:0042255)
Drosophila melanogaster, FlyEnrichr library GO Biological Process 2018

Set type: genes annotated to a Gene Ontology biological process

Genes (46):
CG10185 CG11583 CG13185 CG15390 CG1662 CG1785 CG32262 CG32263 CG33158 CG5906 CG6712 CG7488 CG9107 mRpL11 mRpL20 mRpS11 mRpS7 mTerf3 Nle Non3 ppan RpL10 RpL11 RpL12 RpL23A
RpL24 RpL24-like RpL3 RpL5 RpL6 RpLP0 RpLP0-like RpS10a RpS10b RpS14a RpS14b RpS15 RpS19a RpS19b RpS27 RpS28-like RpS28a RpS28b RpS5a RpS5b sta
